# medullary reticular formation development

Organism: Homo sapiens
Source: Gene Ontology annotations
Aspect: biological process
Evidence codes: IEA electronic annotation; ISS sequence or structural similarity

The process whose specific outcome is the progression of the medullary reticular formation over time, from its formation to the mature structure. The medullary reticular formation is a series of brain nuclei located in the medulla oblongata.

Genes annotated directly (1):
- PHOX2B (paired like homeobox 2B): involved in, ISS; IEA

Identifier: GO:0021723
Parent terms: is a animal gross anatomical part developmental process; part of medulla oblongata development
